# PD129277

Organism: Homo sapiens
Source: Probes & Drugs

Targets (11):
- HDAC1 (histone deacetylase 1): biochemical pActivity 8.0
- HDAC10 (histone deacetylase 10): cellular pActivity 7.52
- HDAC11 (histone deacetylase 11): cellular pActivity 7.52
- HDAC2 (histone deacetylase 2): cellular pActivity 7.52
- HDAC3 (histone deacetylase 3): cellular pActivity 7.52
- HDAC4 (histone deacetylase 4): cellular pActivity 7.52
- HDAC5 (histone deacetylase 5): cellular pActivity 7.52
- HDAC6 (histone deacetylase 6): cellular pActivity 7.52
- HDAC7 (histone deacetylase 7): cellular pActivity 7.52
- HDAC8 (histone deacetylase 8): cellular pActivity 7.52
- HDAC9 (histone deacetylase 9): cellular pActivity 7.52
